# DIS3

Organism: Homo sapiens
Source: miEAA, miRTarBase mature

microRNAs (18):
hsa-miR-124-3p, hsa-miR-1245a, hsa-miR-129-5p, hsa-miR-150-5p, hsa-miR-186-3p, hsa-miR-26b-5p, hsa-miR-30c-5p, hsa-miR-3146, hsa-miR-450a-5p, hsa-miR-4534, hsa-miR-4698, hsa-miR-4765, hsa-miR-640, hsa-miR-6514-5p, hsa-miR-6749-3p, hsa-miR-802, hsa-miR-8079, hsa-miR-8082
